# Kmt2c (lysine (K)-specific methyltransferase 2C) (part 1 of 3)

Organism: Mus musculus
Source: TFLink, small- and large-scale evidence

Targets (10521):
Supt20, Ndfip2, Por, Noazfp, Ciao3, Tbc1d1, Rnf125, Mark4, Mpv17, Dnajc4, Cradd, Ppil4, Fkbp11, Bod1l, Tor1b, Taf8, Mrps6, Pbld2, Cbr1, Vsir, Cdipt, Bmp8a, Glmp, Scrib, Lca5,
Aagab, Tln2, Tent5d, Usp3, Pramel12, Papolg, Slc75a1, Kbtbd8, Slc7a3, Lhfpl2, Iffo2, Dnajc3, Magi2, Crmp1, Mims1, Impact, Cdan1, Dis3l2, Zfp799, Cnst, Pagr1b, Kras, Qki, Mrnip, Lig1,
Zfas1, Acp3, Zbtb34, Cpeb2, Gss, Rrs1, Hoxb5, Hint2, H2-K1, Atp6v1e1, Stau1, Ndufb6, Tmem38a, Stat6, Ddr1, Ipo8, Kars1, Ppp1r11, Ypel2, Bora, Gfpt2, Ncam1, Chst2, Map6, Ppp2r5e,
Kdm7a, Zfp592, Iqcc, Morf4l1, Ap3s1, Slc68a2, Extl3, Asb3, Clvs2, Atxn10, Ocrl, Tmsb10, Abr, Lrsam1, Sik2, Ercc1, Cdh1, Ccni, Ankrd37, Kdm5b, Sdcbp, Ggact, Trmt2a, Cpsf3, Acadl,
Hddc2, Serinc5, Mllt3, Rybp, Ube2r2, Fam117b, Oaf, Emp2, Osbp, Mrc2, Lbh, Tmem41b, H3-3a, Grwd1, A930033H14Rik, Tmem45a, Cnpy1, Ccdc73, Slc12a4, Radil, Wnt5b, Ppp1r21, Epb41l3, Tpst2, Ndufs7,
Arpc5, Gtf2i, Cirsr, Wnk4, Tlcd1, Hmgn1, Fdxr, Slc4a8, Zscan2, Hexa, Ufc1, Usp22, Ier3ip1, Plcd3, Mxra8, Ppp4r3a, Dpy19l1, Nemp1, Cstad, Becn1, Eif1, Dnase2a, Art1, Rpl22, Tstd2,
Nudcd2, Habp4, Elovl4, Vti1b, Agrp, Usp15, Pdzd11, Pcolce2, Fpgt, Pan2, Zbtb8a, Maged1, Zfp932, Ccnd3, Upk3bl, Iglj3p, Abi3, Tra2b, Cpne2, Tulp4, Gm9958, Xpnpep1, Bloc1s2, Armc9, Atf1,
Mynn, Psmb7, Kifc2, Gsto1, Rad21, Sorbs3, Plcd1, Fyco1, Glyr1, Ptcd3, Nav2, Irx1, C1rl, Arsi, Pxdc1, Fmr1, Ramac, 1700020L13Rik, U2af1, Zfp1004, Kpna7, Brd8, Btg1, Ccnd2, Pigf,
Tcirg1, Tmem67, Eci3, Dcp1a, Plekhm1, Nt5c3b, Col6a3, Xrra1, Vamp8, Inpp1, Abcc5, Slc35a1, Fam227b, Mier1, Cenpl, Zdhhc14, Lmf1, Gngt2, Bpnt2, Mob1a, Atp6v0b, Ddx19a, Iqck, Mbtps1, Tm2d2,
Golga4, Tnnt1, Kremen1, Oacyl, Postn, Dnajc27, Nucb2, Clcc1, Gpkow, Ism1, Smim10l1, Stxbp5, Cyth1, Il18r1, Nid2, Akap8, Zfp503, Rnf34, Dsn1, Nol3, Nelfe, Eno3, Tlr3, Dcaf5, Aida,
Tspan2, Sf3b2, Tmed4, Gan, Tnpo3, Dnah14, Map7d1, Dennd5b, Ibtk, Rab27a, Zfp825, Thnsl1, Brix1, Ndc1, Ncf2, Coq4, Zfp169, Clptm1l, Pdxp, Stk38, Acadm, Nxph4, Gm29609, Sft2d2, Cenpo,
Taldo1, Ucp2, Pold2, Map3k6, Ireb2, Otud1, Hdhd5, Ggh, Magoh, D16Ertd472e, Ppil1, Acat2, Arhgap10, Klk10, Iqgap1, Thap7, Cnnm2, Racgap1, Pcf11, Jak1, Bag4, Spsb1, Tpcn1, Rev3l, Ier3,
Slain2, Arid2, Npdc1, Recql, Samd12, Zc3h13, Cebpb, Pih1d1, Dedd, Rptor, Vmn1r4, Anxa11, Eef2kmt, Atp13a3, Gpcpd1, Atp9a, Rp9, Nfatc3, Lrrc4c, Snrpb2, Tmem125, Baz1b, Bnc2, Fbxl5, Ncald,
Eny2, St6galnac3, Sdc1, B4galt6, Usp8, Ubl7, Rps15a, Cutc, Pkp4, Metrnl, Zfp687, Chd1, Exosc9, Gnb1, Ehf, Inka2, Zfp691, Rmi1, Tnip1, Inka1, Prkd3, Dppa4, Morc2a, Trappc14, Ganc,
Sumo3, Prmt9, Coro7, Lmo4, Parg, Coq3, Malsu1, Tnrc18, Lifr, Tmem63a, Eif4a3, Pip4p2, Pla2g15, Arhgef19, Wdcp, Wdr83os, Capn15, Ippk, Prpsap2, Hsd17b14, Rnf149, Psmd4, Prss36, Yif1a, Hp1bp3,
Rpl30, Mrps24, Etv6, Herc4, Rnf5, Ccdc102a, Wdr48, Lrrc47, Zfp639, Cdc73, Prkag2, Cep57l1, Hspa9, Rgs5, Afap1l2, Mtrex, Brd9, Stk16, Msh5, Spaca6, Gm9949, Prmt6, Otud5, D3Ertd751e, Calr4,
Nars2, Gm10961, Dhx37, Plk4, Dipk1c, Ier5l, Pgs1, Cog3, Fscn1, Sfr1, Atl1, Fam20b, Map1a, Zc3hav1, Phf1, Grk5, Irgm2, Mypop, Taf11, Appbp2, Dnajb12, Itgb8, Kit, Abtb3, Bbip1,
Smim1, Fbxl17, Tsen34, Npepps, Wdfy3, Zranb2, Tmem214, Dnajc28, Gbf1, Cacng5, Caap1, Xkr5, Myadml2, Aasdh, Cyp51, Ice1, Psmb2, Mtss2, Nr2c1, Zfp180, Tspan12, Lfng, Ctnnd1, Gpatch3, Unc119,
Atp11b, Mybpc2, Prdm11, Lcor, Lrrfip2, Col2a1, Mxd1, Asrgl1, Disp1, Pfn2, Ccnf, Git2, Bloc1s4, Elac1, Ilf3, Filip1, Cdkn2aip, Brwd1, Rap2c, Gm28042, Mall, Sorcs1, Taf3, Gm21411, Cyb5r1,
Rab11fip2, Ufsp2, Dut, Eeig1, Kansl1l, Rbfox2, Wbp2, Mroh7, Urod, Plk1, Ehd1, Rcor2, Pfkp, Ankrd12, Rbbp7, Kif5a, Faf2, Agl, Edf1, Ppil2, Tsfm, Snx11, Strip1, Zfp653, Emc2,
Nr0b1, Ctr9, Cd59b, Ikzf5, Naa35, Hip1, Arrdc4, Stam2, Tax1bp3, Chfr, Bpnt1, Syp, Qprt, Tmem164, Slc25a20, Rnf220, Rgmb, Btbd19, Txndc15, Rad50, Ncapd2, Vegfb, Pik3ip1, Pdzd7, Sgip1,
Cog6, Lrp8, Csrp2, Tent5b, Tnfsf12, Mtfr1, Dmxl1, Mylip, Cfdp1, Fbxo10, 9130008F23Rik, Polr3c, Edn3, Vta1, Col4a2, Sri, Zfp738, Fgd4, Rpl23, Ube2z, BC024978, Psme3, Tank, Trim39, Gramd4,
Zfp7, Kctd3, Pdha1, Slc7a6os, Yipf2, Aste1, Naa20, Zc3h6, D130052B06Rik, Upf1, Cwc15, Coa5, Cyb5r4, Amt, Setmar, Mapk7, Ak7, Myl6, A830031A19Rik, Krtcap2, Ckap4, Trim32, Rictor, Pcx, Irx4,
Tnip2, Tmem150a, Ppia, Khnyn, Luzp1, Chst5, Pdzrn3, Septin9, Cfap97d1, Ssr1, Slc9a2, Col8a1, Map2, Ipo9, Lamtor4, Gnptab, St13, Trim36, Fbxl4, Taf4, Dennd4b, Bnip3, Smc5, Cds2, Kdm4c,
Sorbs2, Ctsb, Mrps21, Hacd3, Tatdn3, Idh3a, Gnb2, Micos10, Rpl17, Tnfsf9, Pepd, Ubxn7, Jpt1, Leprotl1, Mospd3, Mrpl15, Elobl, Zfp830, Ube4a, Adora2b, Plcb3, Prdx3, Cdc42ep2, Enpp3, Sptssa,
Pde11a, Tada2b, Mettl18, Atraid, Mettl9, Qtrt1, Ndufv2, Coq10a, Zbtb3, Zdhhc8, Agpat2, Pop7, Nudc, Usp1, Pla2g12a, Rps25, Ube2l3, Myh10, Rusc1, Nav1, Plscr3, Slc37a4, S100a10, Ap4e1, Pde7a,
Maoa, Opa3, Rpp25l, Zfp558, Cox4i1, Pias3, Kctd17, Fbxw5, Tmem39b, Fam131a, Rps27a, Tbc1d31, Mettl25, Plekhb2, Nrg4, Rhobtb3, Sntb1, Btf3, Itga9, Srsf10, Fundc2, Sgk3, Msh6, Nup155, Yod1,
Ahsa1, Etl4, Odc1, Timcc, Tgfb2, Gpd2, Snai2, Ctbp2, Ube2v1, Arf6, Cobll1, Cep41, Srcap, Xpo5, Rab3ip, Diaph2, Nfx1, Mroh1, Tgtp1, Zfp945, Tbc1d22a, Nfil3, Glo1, Emc4, Csf1,
Smpd4, Lsm4, Tyro3, Spidr, Ap1s1, Ffar3, Pex19, Repin1, Pcid2, Hspa2, Zfp976, Hnrnpf, Snrpa1, Npr3, Lrrc9, Brme1, Ppp1r13l, Mad2l2, Thap11, Rbm39, Gm9922, Pi4ka, Cercam, Eif3b, Sh3glb1,
Nhsl1, Cpne1, Lrrc58, Rin2, Ranbp6, Rgs11, Smim5, Usf2, Cryz, Synj2, Grina, Arrdc5, Iah1, Sqle, Slc20a1, Clta, Gtpbp4, Micall1, Ppp2r3d, Phka2, Pkp3, Mta1, Aqp3, Gm28434, Mb21d2,
Rnf4, Crk, Camk2n2, Prxl2c, Mysm1, Stk3, Srfbp1, Camk1, Gem, Atp6v0a2, Ermard, Prkcsh, Phf21a, Lsm12, Mtfr1l, Cdk5rap1, Ttc13, Dguok, Tsc22d4, Agbl4, Zfp84, Zfp106, Api5, Syt11, Syap1,
Pcdh9, Plbd2, Dock1, Blcap, Ecscr, Gtf2ird1, Hltf, Cnih1, Sigmar1, Mocs2, Dhx30, Ino80d, Lasp1, Hprt1, Lyst, Fam124b, Fbxw9, Ogt, Tars1, Traip, Rplp0, Tial1, Ccne1, Reps1, Wars1,
Selenow, Gpam, Llgl2, Ptcd1, Atg16l2, Tmem127, Wrnip1, St3gal3, Cep250, Tpm3, Ctps2, Robo4, Cwc27, Gsdma, Capns1, Arc, Cnot1, Kctd15, H2ac25, Smc1a, Cep295, Tmem256, Fam135a, Spon2, Csdc2,
Rnase4, Cep112, En1, Insig1, Fbxw4, Clps, Flywch1, Rpl7a, Pkmyt1, Ccne2, Wdr93, Cnot12, Phtf2, Fbl, Tmed3, Zfp960, Emc3, Junb, Nr1h3, Hgs, Grem2, Swi5, Tmem216, Ubash3a, Trim25,
Gm525, Snap29, Dtx3, Slc22a20, Ptges3, Cystm1, Mcm10, Pold3, Igsf8, Chtf8, Dvl3, Arhgap33, Scly, Rpe, Cnp, Coq10b, Hyls1, Gkap1, Abtb1, Sun2, Tma16, Cdon, Jarid2, Siral2, Hsd17b12,
Dazap1, Jmjd1c, Dlx2, Ccdc107, Rab5c, Nr2f2, Zfp821, E2f1, Mid1, Glul, Kyat3, Kin, Emc8, Tmem64, Hsp90ab1, Xrcc3, Rbm6, Ccdc12, Gm9996, Flna, Dgkd, Kiz, Rab3gap1, Slc39a6, Pak1,
Clcn6, Ergic1, Scrn3, Slc2a6, Ubr7, Lgals1, Unc50, Slc71a2, Kif13b, Zfp971, Ndufaf5, Sesn2, Foxs1, Sec11a, Ctdsp2, Ak1, Zfp438, Zik1, Atp6v0a4, Cpt1c, Kif5c, Zfp970, Mtch1, Usp12, Epcam,
Hdlbp, Med6, Maf1, Prr15l, Zdhhc16, Echdc1, Exo5, Yes1, Gltp, Dnajc11, Med17, Fam89b, Cemip2, Pprc1, Ppp3ca, Rbm25, Bmpr2, Prelid1, Topbp1, Rabgap1l, Acer3, Tmx4, Nckap1, Tex26, Hck,
Cmas, Nexn, A430033K04Rik, Fancd2, Bbc3, Flrt2, Nbl1, Cdh26, Zfp874b, Taf15, Pdcd2l, Sumf1, Nfib, Gramd1a, Irf2bp2, Zfp598, Zfp251, Tanc2, Lrfn4, Zfp935, Zer1, Grem1, Dtwd1, Ints3, Fermt1,
Trim47, Mageb16, Pole2, Actr2, Sfpq, Elk1, Dpp3, Dbr1, Shld2, Cnot6, Polr2m, Rab9, Bicdl1, Creg1, Eif3a, Adss1, Cox5a, Npm1, Tgm3, Mfn2, Rpl7l1, Sema3b, Gphn, Brca1, Tipin,
Atp5mk, Gm11149, Ypel3, Agk, Bin1, Brd4, Eif2b1, H1f5, Got1, Nudt18, Pym1, Lsm10, Srp68, Yeats2, Cacnb1, Chmp2a, Timmdc1, Rars2, Ddx23, Numbl, Mpz, Kcnip2, Psmd6, H2ac4, Mau2,
Zfp235, Plekhm3, Amfr, Chn1, Mrpl52, Amot, Fam13a, Shf, Bahcc1, Cdca4, Cul1, Lrriq4, Errfi1, Gopc, Zbtb11, Prpf31, Suco, Stambpl1, Wfs1, G3bp2, Gm6034, Kntc1, Gsta5, Rusc2, Ldlrap1,
As3mt, Myo1b, Zfyve19, Trpm7, Zbtb20, Tsn, Styxl1, Eno1, Ndrg3, Dnah1, Nr5a2, Tcl1, Apoe, Tceal8, Aim2, Spg11, Sart3, Ube2j2, Fstl1, Uqcrc1, Pcbd2, Erlec1, Tent2, C1d, Cacna2d2,
Tbc1d14, Rbsn, Tulp3, Fhl3, Prkar1b, Atp10a, Tmem131, Mpped2, Sema3c, Ptdss2, Lyrm2, Oard1, Magee1, Ddb1, Bpgm, Nmnat1, P4hb, Irgm1, Uqcc2, Foxp4, Apbb1, Usp49, Gcfc2, Cbfa2t2, Sec61b,
Virma, Fam20a, Pecr, Zfp750, Rps6kb1, Vat1, Prkab1, Pmpcb, Slc25a12, Prcp, Agpat3, Rnasel, Chaf1a, Cnot2, Inf2, Vcf1, Mad2l1, Dlgap5, Myl9, Orai1, Dhx8, Wdr4, Lsg1, Pitrm1, Hyal1,
Map1lc3a, Slc4a1ap, Tppp3, Mtnd5, Gbp2, Gmfg, Rsbn1l, Rangap1, Gps2, Ubxn2b, Clpx, Cep68, Mrps16, Plekhf1, Cybb, Ttbk2, Tent4b, Psmc3, Hars2, Srms, Chid1, Ttc16, Pdzd4, Elf1, Hbp1,
Rgl2, Tcp11l2, Aak1, Zfp984, Sox13, Stc1, Tapt1, Poli, Frs2, B4galt2, Crebrf, Calb2, Scd2, Plpp1, Eya3, Taco1, Morc2b, Irs2, Nacc2, Tspan3, Sqstm1, Tut4, Amotl1, Chkb, Golim4,
Ddx27, Vps11, Zfp985, Leo1, Mtmr10, Slc39a2, Pskh1, Rbm3, Naca, Plekhb1, Cenpa, Satb2, Csnk1d, Cacnb3, Smim7, Bloc1s1, Vti1a, Fetub, Padi6, Gpaa1, Tbc1d10b, Msl1, Apod, Arhgap35, Dimt1,
Lmnb2, Pofut2, Abca7, Pdlim2, Slc1a4, Cog1, Cass4, Kif24, Rere, Prr5, Zfp345, Bcl2l2, Ccdc146, Ccpg1, Psmb1, Tbcc, Ttc5, Qng1, Ecpas, Ssc5d, Glg1, Dnajc14, Pigh, Tomm40, Pbld1,
Zfp62, Mapk4, Smg9, Nsfl1c, Laptm4a, Cdhr18, Mpv17l, Tmem135, Sypl2, Slc22a21, Tnfrsf1b, Tbxas1, Gphr, Esp8, Rhbdf1, Oas1a, Degs1, Paqr4, Rps18, Nup88, Rpl32, Blvra, Armcx5, Pcca, Cpa2,
Commd8, Mon1b, Btbd9, Trappc9, Ap1g1, Rbpms2, Pcmtd2, Atxn1, Ccdc91, Setd1a, Gtf2a1, Dynll1, Pak2, Slc15a1, Ube2q2, Slc30a7, Bag3, Aunip, Fbxl7, Ppp2r2a, Slfn9, Pde7b, Angptl2, Ifit2, Ccndbp1,
Akap11, Kif17, Sf1, Pbdc1, Msantd3, Tfb2m, Atoh1, Klc4, Pigk, Rab12, Wwp1, Ddhd2, Pik3r3, Ssr3, Pelo, Zfp534, Raf1, Osmr, Chek1, Dnmt1, Chd6, Lactb2, Neurl4, Frs3, Spag4,
Wdhd1, Pigu, Rbm12b2, Taf1d, Stmn1, Zfp384, Fut10, Ust, Pclaf, Slc12a6, Ndufa8, Trp53rka, Hspa12b, Baz1a, Gltd3, Nktr, Znhit6, Mmp14, Pycr2, Dnajb9, Pla2g4a, Ctc1, Pfkfb4, Cd164l2, R3hdm1,
Lhfpl6, Slc7a6, Cntfr, Ereg, C2, Gsn, Fgf20, Tpd52, Bri3bp, Accsl, Kbtbd11, Cfap298, Trio, Twf1, Rapgef6, Klhl11, Cdk2, Sun1, Chtf18, Tgfbrap1, Pibf1, Fen1, Usp38, Vcan, Rad9a,
Slc25a53, Ergic2, Stk36, Dcun1d2, Urgcp, Sema5a, Kif18a, Smn1, Lrrc66, Rpusd4, Cirbp, Mrpl14, Arhgef39, Spata31d1b, Etnk1, D930048N14Rik, Acbd4, Zmym1, Tet1, Mfsd1, 2200002D01Rik, Gm4792, Mfn1, Ccdc47, Myo18a,
C1ra, Rps29, Dmwd, Rexo4, Higd2a, Tzmp1, Marchf7, Abitram, Ikbke, Slc35a4, Themis, Zfp408, Tmem176a, Itgb1bp1, Ate1, Socs5, Jkamp, Eno4, Tti2, Syna, Myo1d, Ccdc159, Kif3a, Slc49a4, Trmt6,
Ints9, Fam98a, Eif4enif1, Colec12, Rpl31, Bysl, Tacc1, Tlnrd1, Nup50, Sec22b, Cops9, Slc19a2, Hacl1, Mbip, Kat2b, Scg5, Whrn, Blzf1, Sumo1, Map2k7, Nop53, Aamdc, Atp6v0a1, Parn, Srp14,
Dnaaf5, Commd7, Maml1, Esrra, Nit2, Fbxo30, Nsdhl, Nlrc3, Cog4, Ncbp1, Trp53bp1, E2f8, Stx18, Pacs2, Zfp157, Tmem237, Tmem128, Abcf1, Vrk3, Slc23a2, Tbc1d13, Nedd4l, Manf, Mreg, Zc3h8,
Esyt2, Fgfbp1, Slc39a1, Hax1, Gja4, Atp5mc3, Nipsnap3b, Elovl5, Slc9a8, Tube1, Aplnr, Tas1r1, Gtpbp2, Zfp39, Ran, Svil, Hnrnpc, Cdc7, Lman1, Tmem242, Stx16, Gm20403, Zfp329, Carm1, Tmem132a,
Cpa6, Zfp113, Cyp4f13, Rgl1, Adar, Mycn, Derl1, Calm1, Fbp2, Qrich1, Trip11, Cntnap1, Armcx6, Ankle1, Rps6ka2, Apbb2, Smarce1, Tnfrsf23, Sik3, Tmem183a, Relt, Tyw1, Abce1, Lca5l, Atg2a,
Rhobtb2, Slc25a1, Egr1, Tmem62, Dlg1, Psat1, Acsf3, Rnd3, Zfp9, Mrpl10, Cks1b, Hacd2, Alkbh8, 2310009B15Rik, Gpx7, Odad3, S100a3, Ggnbp1, Ndufaf8, Tbata, Ccdc137, Hilpda, Bdh1, Sipa1l1, Grn,
Ca14, Cabyr, Gga1, Tcerg1, Loxl3, Gm5444, Uvssa, Ipp, 1700010I14Rik, Scnn1a, Map4k4, Nfkbid, Dus2, Esyt1, 3110070M22Rik, Zhx3, Zfp58, Trim12a, Psma4, Vps35l, H2ax, Gchfr, Tk2, Usp6nl, Ubxn6,
Zfp182, Wdr91, Tbc1d5, Nrn1, Dmtn, Son, Cflar, Tmem50a, Tmx1, Rragd, Txndc11, Lactb, Neurl1b, Rab25, Ipo11, Trpm3, Hsf1, Csrnp2, Slc67a2, Acbd5, Acad11, Dnaja4, Mettl26, Rusf1, Morn5,
Mapk14, Hagh, Manea, Adamts7, Mtnd4, Srrm2, Mrpl30, Psmd13, Plk3, Fndc3b, Sh3bp1, Aqp8, Mcrs1, Ankrd35, Shld1, Ccdc8, Slc1a5, Dexi, Abcb4, Rnf217, Ubfd1, Ranbp3, Nosip, Tsnaxip1, Gm5617,
Kcnab2, Mrps11, Add3, Ung, Col12a1, Vps16, A930004D18Rik, Gid8, Ctnnbip1, Fam229b, Dnajb5, Mtor, H2-T13, Guk1, Glod4, Pkd1, Gm14401, Mlip, C730034F03Rik, Ccnt2, Zkscan6, Tmc6, Spart, Cdk11b, Med29,
Sh3bp5, Sass6, 4930522L14Rik, Fam168a, Toe1, Cct6b, Pwp1, Mpzl2, Mtap, Cavin3, Map3k20, Dnajc21, Nucks1, Rbm10, Tmem219, Tmem266, Shisa5, Atxn7l3, Ogfod2, Ttc27, Sparc, Surf2, Zfpm2, Ifitm2, Bmp4,
Cox14, C1qtnf5, Relb, Slc35a3, Use1, Ell, Gm5113, Pnn, Tmcc2, Srek1ip1, Plekhf2, Nsg1, Mrpl2, Arl10, Srm, Or8u8, Gpx4, Rpl23a, Rfx7, Uqcrc2, Il10rb, Laptm5, Ppm1h, Pcdh7, B4galnt1,
Dcun1d5, Zhx2, Zfp628, Srpk2, Abhd2, Ndufb3, Adck2, Nme1, Tbc1d10c, Snx29, Ormdl1, Fhip2a, Kdm5a, Arhgef18, Cebpd, 4933408J17Rik, Srp9, Golt1b, Zdhhc20, Hoxa3, Apaf1, Polr1g, Ybx1, Cdc25c, Vps39,
Zfp60, Coa3, Slc4a2, Rpp38, Sox12, Tpgs2, Arhgef17, Rnf146, Rps20, Eri2, Dyrk2, Klhl26, Copg2, Camkk1, Sf3a1, Ddx3x, Cnep1r1, Cfap263, Smc2, Ndufs8, Zbtb35, Zfp94, Coa6, Slc10a7, Atp23,
Pik3c2a, Batf2, Smpd3, Plagl2, Gtf2e1, Cyp11a1, H2ac7, Tns4, Prkab2, Ehd2, Dcp2, Foxh1, Scap, Akap9, Vcl, Lrrc8c, Cog5, Dap, Kansl1, Pbk, Klk11, Ap1m1, L3hypdh, Dock9, Xylt2,
Mgme1, Tmbim4, Itch, Acaa2, Polr3f, Mrpl55, Rab1a, Zfand3, Dclk1, Gtf2b, Sde2, Pbx2, Tgif1, Fzd4, Itgb3, Mapk9, Taar2, Nutf2, Phldb1, Trmu, Amhr2, Ephb6, Or10ad1b, Fbxo38, Lrguk,
Dnaja2, Zfp319, Rtkn, Rps5, Uba52, Ranbp9, Slc43a3, Myh7b, Otud3, Itga8, Nop16, Esd, Pheta1, Tiam1, Pierce2, Pnkd, Tmem184b, Ntmt1, Tbc1d17, Or52b4i, Ttc41, Rab3d, Tle4, Mtg1, Golga2,
Vps13d, Fam161b, Dpf2, Runx3, Ttll12, Fkbp5, Cdin1, D17H6S53E, Gm28044, Xrcc6, Rnf182, Slc6a8, Ranbp1, Septin11, Fxn, Wdr46, Pik3cd, Gnpda1, Trim3, Cdyl, Pmm2, Slc25a42, Nxt2, Lrrc59, Jcad,
Atg101, Aldh9a1, Usp47, Vdac3, Setd3, Elmo1, Phc2, Treml2, Mndal, Tmem79, Agap3, Sirt2, Dffa, Sdhaf3, Ip6k1, Capza2, Adprh, Zcchc17, Nmt2, Tra2a, Man1c1, Pdpr, Rab34, Fam234a, Mlana,
Eif6, Tnfsfm13, Atg16l1, Spats2l, Selenop, Efhd1, Dnm1l, Zfp786, Ndufa9, Aco2, Cggbp1, Gemin2, Septin3, Tmem59, Srrm1, Smim8, Odr4, Xrcc4, Lbhd1, Adsl, Noa1, Fech, Brf2, Piezo1, Mrpl53,
Tmem234, Trp53bp2, Sbk2, AW554918, Kat2a, Hspd1, Iffo1, Seh1l, Zc3h10, Zfp57, Calcrl, Gpr173, Fbxw11, Foxo1, Lrrc57, Ankrd28, Tpm1, Aig1, Ccnl1, Tdrd3, Zfr2, 1700064H15Rik, Plekhj1, Pex13, Rbbp8,
Nthl1, Ubr5, Klhdc4, Rnf24, Fbxo47, P3h1, Pfn4, Irf8, Tmem140, Fez2, Ak2, Zfp24, Zfp942, Slc44a2, Map2k2, 1700028J19Rik, Gm19684, Cabin1, Slc9b2, Slc35c1, Gm37240, Usf1, Ints8, Cntrl, Arfip2,
Zswim8, Pdcd6ip, Carf, Rhebl1, Eci1, Prpf3, Pcgf3, Ubqln1, Piga, Myo7a, Nckipsd, Abhd11, Pef1, Spink10, Tlcd3a, Nudt5, Tnfaip2, Tcof1, Vps26b, Hdac11, Rbm48, H2ac11, Adh5, Armc6, Polr1d,
Rfwd3, Zfp119a, Cetn3, Ppp1r3d, Atp13a2, Srsf6, Gli3, Sclt1, Il1rap, Exosc2, Drosha, Tgfb1i1, Lefty2, Hsd17b11, Itgb5, Eif3m, Bnip1, Arid4b, Bzw2, Prpf18, Drc11l, Pdrg1, Bloc1s5, Arfgap2, Prkca,
Cxcl17, Cse1l, Tars2, Dhcr7, P2rx3, Rpl24, Ppfia3, Mecr, Cldn4, Acss1, Mindy2, Clint1, Tnfrsf25, Fbxo32, Tbcb, Nol6, Scrn2, Heatr3, Mrpl28, Marchf5, Abcc4, Setd1b, Nup85, Rapgefl1, Fip1l1,
Osgepl1, Fastk, Git1, Ap3m1, Trh, Scara5, Syne1, Mib2, Sdhaf2, Palb2, Fbxo6, Jrkl, A730071L15Rik, Acvr1, Myg1, Nipal3, Fundc1, Lsm11, Strbp, Zbtb47, Cyth2, Vcam1, Fdxacb1, Bdkrb2, Ddx11,
Ginm1, Dennd10, Agtrap, Ern1, Tbc1d24, Cdh2, Eef1akmt1, Tmem169, Lonp2, Mknk1, Rfx5, Actn4, Cacna1g, Nudcd1, Mthfd1, Arfgef1, Slc17a9, Fam131b, Bcor, Rab29, Vps54, Mrpl24, Cers2, Tubb4b, Psmg2,
Mllt6, Nrp1, Prkaa2, Gm28051, Atp5pf, Aff4, Zfp281, Pcyox1, Rab3gap2, Zfp429, Mthfsd, Cenpx, Ahctf1, S100a1, Rrp12, Copg1, Rab30, Patz1, Kif4, Rbmx, Gcnt1, Dcun1d3, Atxn2l, Ripor1, Nuak1,
Ptrhd1, Sap30l, Hs1bp3, Coro1b, Ptpn2, Sprr2b, Tlk2, Katnal1, Ncdn, Chrna9, Pak4, Zfp367, Slc24a3, Utp18, Colgalt1, Zfp953, Akap8l, Ppox, Hykk, Odad4, Slc39a7, Pgap2, Trim54, Mix23, Zic1,
Zfp689, Tm9sf4, Vash2, Ift43, Mrpl43, Echdc3, Cdc25a, Ywhaz, Mapre1, Abcb7, Ap4b1, Cdk15, Haus8, Hgh1, Rpl36, Itga2b, Zfp936, Rps8, Vps26a, Tfrc, Cebpz, Fastkd5, Gabarapl2, Anapc10, Ppa2,
Thbs1, Pphln1, Rnf185, Cul2, Nupr2, Prdm5, Usp21, Atf7ip, Btrc, Garin5a, Mtr, Utp15, Saysd1, Il12a, Ankrd6, Hsbp1, Mif, Alms1, Rab20, Zfp850, Mpc1, Zfp865, Timm22, Ptk7, Rab5if,
Ykt6, Cxcr3, Rab23, Ccdc86, Vps35, Ruvbl1, Prune1, Oaz1, Rpl10, Dglucy, Arid3b, Mab21l3, Stx6, Marchf3, Mrps23, Ifi35, Abl2, Dppa2, Phb2, Mrm1, Map2k1, Lyar, Ffar4, 2610021A01Rik, Dnttip1,
Klf17, Mapk8ip2, Zfp652, Lrp12, Hmgb1, Cpe, Trappc6a, Gars1, Psme3ip1, Fars2, Bcl6b, Uba5, Rasgrp2, Arl13b, Hoxb4, Emd, Polb, Dram2, Rab13, Slc25a15, Gstt1, Prdx2, Naa12, Gatad2a, Tsacc,
Nup58, Mfge8, Lrrc27, Zfp770, Wipf2, Ddt, Parp11, Upf2, Txnrd1, Fgfr1, Tmed5, Prelid2, Klf16, Stk11ip, Cdc23, Tom1l2, Zfp11, Magi1, Psmg3, Pvr, Gpr137, Eif3k, Cdkn2b, Pxt1, Qpctl,
Gemin4, Bag5, Otub1, Pqbp1, Chd3, Slc39a14, Slc35e2, Nom1, Kif23, Teddm2, Dync2li1, Zmpste24, Foxd1, Prkdc, Ctxn1, Dcdc2b, Sgsh, Ap1s2, Rrbp1, Egf, Fank1, Aph1a, Tmem123, Mrpl9, Pet100,
Saa3, Tap2, Ppm1f, 1700056E22Rik, Herpud2, Ofd1, Dnai4, Zfp1, Stam, Drc4, Ric1, Os9, Creb1, Vdac2, Plcb1, Iqsec1, Lama5, Ppp2r2b, Rsl1d1, Btbd1, Get3, Tmem33, Tbl2, Nme7, Arhgef10,
Tmem106a, Sae1, Tnfrsf21, Cherp, Nlk, Kctd13, Lacc1, Myd88, Nsa2, Prr12, Nfkbil1, Evi5l, Exoc8, Wdpcp, Ankrd46, Pole, Uba2, Asap1, Prepl, Gm10549, Btf3l4, Med4, Smim14, Vwa5a, Snip1,
Cdk4, Serpini1, 2510039O18Rik, Mcrip1, Tpm2, Josd2, Retreg2, P4ha2, Vps29, Ddx51, Slc25a51, Creld1, Ift57, Mvp, Hdgf, B4galt3, Ccdc82, Rbx1, Frmd8, Ckap2l, Erap1, Dcaf8, Nup35, Cbx6, Tmtc4,
Hmga2, Mcf2l, Psma6, Ociad1, Zfp949, Shmt1, Slc31a2, Lck, Prpf39, Hnrnpab, Ralgapa1, Ptges3l, Slc6a9, R3hdm2, Fnta, Mef2a, Gcnt2, Adat1, Akap10, Nxpe3, Sp5, Zfp36l2, Scyl1, Arglu1, Gjb3,
Pkp2, Pard6b, Dnph1, Slc27a1, Orc1, Rdh10, Mrpl19, Trim66, Rnf181, Zap70, Prn, Mrps25, Ndufc2, 1700102P08Rik, Isg15, Ndufa11, Vgll3, Tfip11, Prkx, Krtap5-21, Acap1, Cyyr1, Ubap2, Acsf2, Simc1,
Gpatch4, Cdc42bpb, Defb1, Nmt1, Pigg, Gpn3, Fam133b, Srrt, Ciart, Tmem68, Zfp748, Wdr11, Sc5d, H1f10, Ulk3, Ddx59, Ppp3cc, Gbp7, S100a11, Golga1, Rbm45, Fggy, Gng2, Necap1, Thsd1,
Synpo, Fsd1, Enkur, Zbtb21, Ankrd10, Pus10, Tpra1, Lhpp, Kdm8, Zfp428, Pi4k2b, Kctd21, Usp24, Pggt1b, Thoc2, Timm9, Parl, Wdr25, Tnfrsf1a, Mtmr3, Prep, Arl2, 4930535I16Rik, Cul4a, Fanca,
Kif11, Fis1, Mtpn, Metap2, Cdr2, Fam117a, Nptn, Ifnar2, Gipc1, Wdr82, Ndufv1, Dcaf10, Ccdc85a, Anapc1, Rtraf, Ang2, Defb42, Tmem229a, Cenpp, Rasal2, Fahd1, Mapkbp1, Kat7, Mycl, Wdr19,
Mutyh, Eif4ebp1, Magi3, Slc25a4, Gm26596, Cyc1, Spry1, Thtpa, Ifitm7, Nacc1, Zwilch, Ssbp1, Atf7, Rasa2, Hadha, Slc35a2, Xpo4, Trappc2, Uba3, Ppil3, Atf5, Ube2k, Zfp692, Rrm2b, Zeb2,
Thap4, Ehmt2, Cpsf6, Tsen54, Tfpi, Tmcc1, Gnas, Nsun5, Slit2, Plod2, Zfp3, Pacsin2, Plpp2, Cdkal1, Lyset, Gm11627, Dek, Aven, 1500011B03Rik, Dnajb6, Aurkaip1, Pdcd5, Snai1, Ddx31, Cmklr1,
Txlng, Katnal2, Naa15, Ddx25, Fblim1, Rab35, Trmt1l, Yju2, Sec22c, Irak1bp1, Zfp12, Sugt1, Septin2, Bpifb5, Afap1, Pcna, Tmem119, Slc25a27, Noc4l, Myt1, Uchl5, Arhgef7, Dffb, Naa25, Zc4h2,
Gmcl1, Nqo2, Gtf3c5, Zfp760, Vps53, Mrpl1, Mknk2, Tmem230, Gm20449, Foxo4, Mllt10, Ptpn23, Nostrin, Arfgap3, Yme1l1, Zfp280b, Pon3, Gm21985, Slco5a1, Dlc1, Usp32, Fbxo28, Sgcd, Vps37c, Smad5,
Dram1, Capn10, Atxn2, Ikbkb, Nppb, Nit1, Cdkl2, Arih2, Cchcr1, Pkd2, Cat, Rtp3, Igfbp6, Tapbp, Wbp11, Atp6v0e, Cdk13, Ulk4, Rcan1, Pik3r1, Tnks2, Rnmt, Baz2b, Camk1d, Slc60a2b,
Tmem40, Smad7, Tnks, Arhgef1, Cog7, Rbm5, Rcbtb1, Rnf169, Erp44, Sumf2, Poldip2, Zfp788, Gnl2, Xtbd1, Psma7, Tbce, Ctu1, Ublcp1, Arrdc2, Ddx6, Ccnc, Arv1, Stk25, Sacs, Sgce,
Larp1b, Adprs, Elp6, Cdk1, Glrb, Prdx1, Zfp81, Esrrb, Lmln, Ccdc83, Smarca5, Ppm1k, Poc1b, Zfp61, Mcm6, Tmem154, Cert1, Peak1, Gbp9, Mccc1, Rpa1, Phkg2, Cfap126, Zdhhc6, Commd5,
Ints6, Edil3, Synj1, Stx2, Plau, Angpt2, Cab39, Per3, Csrp1, Metrn, Smap2, Cstb, Stpg1, Hibch, Tuba1b, C1qtnf1, Tpsg1, Igf1, Vhl, Apcdd1, Pfdn2, Padi4, Abhd13, St3gal5, Nek9,
Cmip, Hnrnpm, Spred3, Riok3, Inpp5k, Ldhal6b, Ldlrad3, Cyb561d1, Faap100, Mapkapk3, Chpf2, Ccnl2, Rcan2, Mars1, Herpud1, Ccdc158, Tsku, Myo5a, Topors, Mtnd4l, Ccdc61, Hsp90aa1, Smarca4, Hsdl1, Fez1,
Bbs4, Ext1, Slc9a1, Zdhhc13, Chmp5, Ap4s1, Phtf1, Maml2, Pttg1, Rec114, Nme4, Glrx2, Tcf19, Ccs, Elp2, Plppr2, Rpl41, Mkx, Galnt7, Cep78, Slc18b1, Ece1, Coq2, Tmem240, Rpl4,
Mettl2, Ndufa12, Tmem107, N4bp2l2, Cdk2ap2, H2ac22, Zfp217, Ckb, Map4, Tusc3, Ropn1l, Ikbkg, Slc30a1, Nhp2, Gm49342, Marveld1, Fut8, Pus3, Itga3, Sir2l1, Cdc42, Ttc8, Zscan26, Trafd1, Dhx34,
Srsf9, Pate2, S100a13, Ankfy1, Rab10, Tsc2, Gpr3, Snap91, Spring1, Nsmce1, Lsm7, Arpin, Sugp1, Bcam, Mlkl, Lrrn4, Slc25a3, Arl15, Cyp39a1, Snrnp48, Tspan31, Tecpr2, Socs1, Il33, Wdr36,
Myef2, Gask1b, Wdr73, Coq7, Fus, Ptf1a, Dusp15, Zmym2, Zbtb45, Dus1l, Bmf, Phip, Zfp184, Slc37a3, Trim35, Polr2l, Pfdn4, Foxj1, Mrpl48, Rhot2, Pask, Opn1sw, Cpne9, Taf6, Egln1,
Aacs, Ccdc28a, Chp1, Ss18l1, Eif2s3x, Pds5a, Mcm7, B2m, Ppp1r2, Zfp994, Mpzl1, Maskbp3, N4bp3, Grtp1, Cep63, Rln1, Crat, Cyp4v3, Crnkl1, Paxbp1, Elp1, Smc3, Abcc2, Sall2, Atg4a,
H2ac18, Snrpb, Ube3b, Psenen, Clns1a, Nf2, Rdh11, Gata3, Ackr3, Klhl15, Fmn1, Gar1, Tefm, Brat1, Atg9a, Zfp174, E2f4, H1f4, Bcl3, Slc44a3, Atp5f1d, Sec61g, Znfx1, Mrps28, Obi1,
Ptbp1, Cct5, Isca2, Wdr70, Ints7, Snx30, Myl6b, Adipor2, Etfb, Tgtp2, Smarcc1, Mospd2, Dcaf12, Klhl5, Ptch2, Tirap, Brk1, Ywhag, Pcdh19, Parp16, Brd2, Klf4, Cd80, Galns, Snx3,
Phf3, Foxf1, Rpl6, Lix1, Fntb, Afdn, Zfp696, Wdr47, Kdm4b, Prkce, Abcd3, Phf5a, Uhrf1, Ect2l, Khdrbs1, Grk2, Cks2, Pdgfrb, Sox9, Kifc3, Cept1, Hspb2, Eif2ak1, Pdss2, Krr1,
S100a6, Celf6, Cdc42se1, Prx, Dennd1a, Cdc42se2, Or8g19, Tpd52l2, Zbtb25, Htra1, Ptma, Mast4, Tkt, Wnt16, Zfp961, Cc2d1b, Klhl7, Clec12a, Mgat5b, Setbp1, Ubxn1, Mecp2, Rabif, Rnf41, Ddx55,
Rev1, Pwp2, Zbed6, Rbms3, Uap1l1, Zfp87, Aqr, Smad4, Kif26b, Phospho2, Gbgt1, Adam19, Nfrkb, Ly96, Zkscan3, Rpl39, Lrrc15, Gdnf, Mterf3, Ap2a1, Slc43a1, Ptpn14, Fbh1, Hyal2, Zfp688,
Dhx36, Tent5a, Ebf1, Tmem267, Lin28a, Bcl10, Zfp296, Mphosph8, Oxa1l, Cuta, Tatdn1, Akt1s1, Tmem87a, Cetn4, Zfp386, Ankrd34a, Mtco2, Snrk, Zfp637, Adamts5, Ddx10, Pex6, Ccnj, Atg13, Cd81,
Setx, Pdcd7, Rpl13a, Cd68, Grk3, Kdm3a, Zfp109, Ngf, Bnip2, Ifitm5, Timm50, Rtn3, Tmem168, Map3k3, Rhpn1, Gng5, Mmp19, Sft2d1, Fancb, Wdr90, Nmnat2, H13, Zfp809, Tnfaip1, Usp34,
Eif2b4, Cyfip1, Sfxn3, Stc2, Asb6, Ttc22, Mtres1, Cc2d1a, Nle1, Naa10, Ctsa, Rnf6, Dpp7, Ctcf, Kat6b, Hhat, Mapk8ip3, Zfp142, Eps8, Tsc22d1, Dync1h1, Abcc3, Kif20a, H2ac15, Pld3,
Zfp444, Fancd2os, Syngr4, Cacng1, Serpine2, Ftl1, Kat14, Dync2i1, Peds1, Abhd16a, Letm2, Ddias, Klhl25, Nek11, Wasf1, Kdm4d, Dnaaf2, Skp2, Tmem218, Llgl1, Ptp4a1, Cdh6, Trir, Clip1, Fbxl16,
Slc52a3, Fam25a, Ddx56, Ppp2r1b, Zfp622, Tbl1xr1, Gfod2, Gpr176, Lpin1, Rpn1, Gmnn, Serpina3i, Fbxl12, Atp1a1, Dalrd3, Scaf11, Kbtbd7, Acy1, Hes6, Safb2, Bcl7a, Grhpr, Nop10, Gins1, Osbpl11,
Zfp574, Bckdk, A730049H05Rik, Dennd2c, Atp8a1, Pkia, Zbed3, Irgq, Tle5, Thap1, Irf6, Atad1, Nrf1, Vps37a, Fhip1b, Rabl2, Zmynd12, Brca2, Spata24, Gnao1, F2, Fbxo17, Eif2b3, Gla, Ncor2,
Slc51b, Mgst1, 2410002F23Rik, Dysf, Rpf1, Bclaf1, Tcea2, Tmem126b, Pigt, Gm17324, Mcc, Cd47, Sbds, Fem1b, Herc3, Tmem186, Mme, Gps1, Gins3, Rfc5, Gnl1, Cdh24, Mast3, Ghdc, Lcmt2,
Trps1, Spr, Tmem131l, Zkscan2, Cripto, Cd151, Wasf2, Ola1, Lmo3, Dst, Pithd1, Tomm7, Pcbp1, Acd, Tbx3, Chmp1a, Ptpn6, Nicn1, Tbrg1, Gm20503, Zswim1, Irag2, Txndc5, Gpatch2l, Ccm2,
Prr5l, Ntn3, Chchd1, Pten, Cyb561a3, Rlim, Sgpl1, Thumpd2, Mamdc4, Qdpr, Kif7, Lpar5, Rfc3, Farsb, Mpv17l2, Slc2a3, Lrrc78, Fryl, Hadhb, Eri1, Cdk9, Rnf13, Med10, Sspo, Zfpm1,
3110001I22Rik, Mfhas1, Dpysl3, U2af1l4, Krt42, Tmem87b, Mbtd1, Osbpl10, Ints13, Nrbf2, Crem, Tap1, Hmbs, Adap1, Gprasp1, Rps26, Icam5, Etv3, Zfp207, Blmh, Polr3h, F8, Mrps5, Jmjd7, Tigd5,
Dgat1, Dgcr8, Trav4-4-dv10, Arhgap22, Psma3, BC106179, Traf4, Slc16a10, Nkiras2, Arhgap26, Dnajc7, Tle2, Pigp, Rad51, Plscr1, Plekhg1, Nme2, Vps37b, Wdr62, Myl12a, Gpr155, Zbtb8os, Snx13, Fam90a1b, Ccny,
Galnt17, Kcnj16, Polr2h, Clcn4, Oxr1, Sec24b, Rxfp2, Cdk8, 4933424G06Rik, Qtgal, Aimp1, Rplp1, Cmklr2, Chmp4c, Sptan1, Chit1, Enpp4, Abcf3, Rrp36, Hdac5, Leng9, Serinc1, Gripap1, Ttpa, Fbxw7,
Pla2g10, Dnajc16, C1qtnf3, Pars2, Gm26938, Ssx2ip, Rpl9, Cpsf4, Sfrp1, Phyhd1, Dnm2, Stxbp3, Sub1, Fli1, Xpot, Dnhd1, Acvr2a, Mrto4, Fyn, Rexo5, Rps6kb2, Rnaseh2c, Creb3l4, Dok1, Acacb,
Stard9, Arhgef11, Tfg, Sh2b3, Slc29a1, Bcs1l, Zyg11b, Foxk1, Echdc2, Trmt112, Abhd8, Ddhd1, Trim13, Bltp3a, Nanog, Plod3, Stk32c, Idh1, Sirt3, Cdk6, Prps1, Lamc2, Yipf5, Srsf1, Ccser2,
Lysmd3, Mt-Cyb, Stoml2, Srpra, Crnn, Mpnd, Laptm4b, Muc1, Rerg, Ctsz, Thy1, Bicd1, Dusp9, Pfdn6, Tm7sf3, Atox1, Kctd5, Irf2bpl, Gm20518, Mob2, Gne, Negr1, Frrs1, Klrb1a, Ndc80,
Kif6, Adm, Hectd1, Dtx1, Npy1r, Eogt, Neil3, Rpa3, Prkci, Micos13, Mre11a, Uqcrfs1, Rps2, Pde6d, Acads, Gpr20, Samtor, Spsb2, Rreb1, Ubr2, Cpne8, Ccnk, Krcc1, Dap3, Extl2,
Iscu, Plxnd1, Slc17a5, Pabpn1, 4933427D14Rik, Pogk, Garre1, Gm21992, Spic, Caprin1, Epo, Nmral1, Fam111a, Lipt2, Ptgfrn, Asl, Mettl3, Parp2, Tnrc6c, Polq, Wdr95, Lama4, Cdr2l, Pstpip1, Ddah2,
Vangl1, P2ry2, Ptch1, Dpm2, Myorg, Pfdn1, Senp3, Iqcb1, Atp6v1f, Fgd6, Tnc, Akt3, Fam13c, Dgkb, Pbx3, E130116L18Rik, Ppp2cb, Pold1, Nudt22, Zbtb6, Gpi1, Sugct, Slc9a5, Samd14, Mcee,
Actg1, Kpna1, Zfyve26, Taok1, Ncaph2, Rnf8, Dse, Ing3, Otub2, Rbm12, Napb, Nedd8, Ppp1r12a, Psmc1, Adgrb3, Polr1has, Atpaf2, Nrtn, Ciao2b, Ndrg4, Fxr1, AU040320, Aktip, Zfp609, Tysnd1,
Pex12, Phykpl, Purb, Rps12, Ddx18, Eras, Depdc7, Tmem203, Ccdc15, Nme3, Eif2ak3, Tmem170b, Tep1, Pcgf6, Ankrd13c, Pltp, Smc4, Mettl15, Cmc2, Yae1d1, Klhl34, Mydgf, Slc25a5, Rnf216, Irf1,
Kcnj8, Xndc1, Med11, Ece2, Mthfr, Cfap69, Stard6, Ak9, Cox5b, Dennd2a, Cpd, Msl2, Mthfd2l, Tuba1c, Cul4b, Arl5a, Pafah1b1, Slc25a24, Foxr1, Zkscan1, Mapkapk2, Rcn3, Arpc1b, Nrep, Pno1,
Nfkbia, Cep97, G6pc3, Cysrt1, Bmal1, Ndufaf3, Golm1, Zmym5, Cetn2, Camk2a, Tufm, Rfx1, Tph1, Park7, Kifbp, Fbln2, Rb1, Cep350, Prpf38b, Arl6, Rnf10, Mettl1, Hnrnpul2, Ppih, Efemp2,
Ndrg2, Trim37, Apbb3, Dnase1l1, Stx11, Ccdc63, Hif1an, Spred2, Phf2, Vps8, Ank, Pdgfa, Dhrs13, Pdcd11, Ensa, Pxmp2, Proser3, Iqch, Ankrd17, Ndor1, Frg2f1, Tubgcp3, Igf2bp2, Mcph1, Sucla2,
Nob1, Cldn15, Trip13, Atg4d, Pdcd6, Pdlim1, Ddit4, Ca5b, Ppp4r3b, Dab2ip, Gdi2, L3mbtl3, Cct7, Commd6, Timp1, Tcte2, Grk4, Zbtb9, Drc3, Rassf5, Hectd3, Zeb1, Atg12, Rps28, Kif2a
